Organism: Homo sapiens
Source: Enrichr library ARCHS4 TFs Coexp
Set type: genes whose expression correlates most with the named gene across public RNA-seq samples
Resource: http://amp.pharm.mssm.edu/archs4

Genes (299):
PXDNL, PDX1, WASL, KIF3B, TNFRSF21, CDON, GOLM1, PAM, CTC-543D15.1, GPM6B, LIFR, CXCL6, CNN3, NPTX2, SLC25A34, TTC6, PRRX1, CTAGE4, CPE, SEL1L, RTL6, GNAS, ITGB8, ZNF641, AFF4,
REEP3, RP11-204M4.2, CABCOCO1, TNC, IL1R1, ITGAV, AFAP1, TUSC3, RFX3, CHST9, ATP2B4, LAMC1, IGSF11, GOLGA8DP, DNAH7, HYDIN, DNAI1, PCSK1, SEPTIN2, SPAG16, AHCYL1, CDH2, DNALI1, PTPN3, C22orf23,
SCARA3, COL1A2, ABCC8, APP, ELAPOR1, CDC42BPA, IGF1R, PHLDB2, RRAGD, VWA3A, SH3PXD2B, LAMP2, FNDC3A, TMEM59, DDR1, ALCAM, TANC2, NR0B1, COL6A3, LRP11, CCL28, FXYD2, FKBP9, ENPP2, GEM,
FNDC3B, HEG1, PLTP, CTNNA1, RCAN1, COL6A1, SERPINA3, NPAS3, C2CD4A, TJP1, GLRA1, SEC24D, DNAH5, KCNK16, GLG1, RAI14, RP4-559A3.7, FMN2, SELENON, ARHGEF28, TSPAN3, SMPD1, CD44, SDC2, NCOA6,
PDGFRB, CPD, PTPRM, WWTR1, SYT13, SLC4A4, PNLIP, SLC1A3, CHGB, LRP1, NKX2-2, PLCXD3, CUEDC1, ERLN, PARD3B, CD59, DNAJC3, P4HA2, CYP2U1, COL5A1, PLOD2, TMEM200A, SCG2, INS-IGF2, CANX,
THSD4, RAPH1, ADAM9, SLC9D1, ARSJ, FAM114A1, COPG1, CLIP2, PNMA2, GNG12, MYO1B, TNS3, ARID5B, ERO1B, CTNND1, TMEM231, TMED6, NES, WLS, ECE1, MXRA7, SPARC, STT3A, STON1-GTF2A1L, LAMB1,
PAX6, RGPD6, PI15, NEK6, MYO3A, TCIM, INS, ANXA5, TEAD1, MTNR1B, SPSB1, MMP14, GRAMD2B, HEPACAM2, WDR49, KATNIP, WFS1, RNF183, PTPRN, FBLN5, RCN1, ERICH5, SH3BP4, SLC30A8, LYPD1,
ZBTB20, CA12, MYOF, SASH1, TFPI2, RAB3B, DLG5, PARVA, UBE2H, CIROZ, SDK1, MAML2, NF1P8, PAPSS2, MAFA, CREB3L2, CD99L2, PCDHGB6, ASPH, CELSR1, PTN, SCGN, ACVR1, CD99, TRIO,
EVC, LIPG, SLC7A2, MRC2, CHST3, SGCB, BACE1, TENM3, VDAC1P13, NID2, ERRFI1, ANXA4, CALU, HEATR5A, COL12A1, IGSF22, KCNMA1, DENND2B, SCRN1, CETN2, CDC42BPB, SORT1, MOB1B, AOPEP, CALD1,
MAP4K4, NTRK2, CFAP65, GOLGB1, GLP1R, VCAM1, CLU, MMP7, ERO1A, DST, ELL2, G6PC2, WWC1, SCG5, CCDC146, NAV2, STARD13, SCARB2, MAP3K19, CXCL1, FGFR1, CIMAP3, ARSB, SNX9, SIK2,
KRT23, SNX19, PTPRA, GAD2, ADCYAP1, RP11-262H14.11, IL6ST, NNMT, SCG3, PTPRS, LAMB2, COL6A2, FSTL1, PGM3, KIRREL1, NAP1L6P, CASR, PALLD, NRP1, RIN2, QKI, NCKAP1, SLC17A5, ADAMTS12, ITGB1,
ITPRIPL2, MPDZ, LMBRD1, DCLK2, FAM222A, PFKFB2, TIMP2, DOCK1, DNAH6, VIM, GOLGA3, SGMS2, PEG10, VEGFA, ENTPD3, HDLBP, IAPP, RAB21, FNIP2, PARM1, NECTIN3, SGCE, NEO1, OSMR

Gene set: GLIS3 human tf ARCHS4 coexpression
